Disease: X-linked congenital bilateral absence of vas deferens
Species: Drosophila melanogaster
Database: Alliance of Genome Resources disease annotations
Description: A congenital bilateral absence of vas deferens that has material basis in mutation in the ADGRG2 gene on chromosome Xp22.13.
Identifier: DOID:0111863
Synonyms: ADGRG2-RELATED CONDITION; CBAVDX; congenital bilateral aplasia of vas deferens, X-linked
Parent terms: is a congenital bilateral absence of vas deferens
Evidence codes: IEA electronic annotation

Associated genes (1):
- Ktch (Ketchup): implicated via orthology, IEA based on ADGRG2 (Hsa)
